negative regulation of acrosome reaction
Rattus norvegicus, Gene Ontology annotations

Any process that stops, prevents or reduces the frequency, rate or extent of acrosome reaction.

Identifier: GO:1902225
Synonyms: down regulation of acrosome reaction; down-regulation of acrosome reaction; downregulation of acrosome reaction
Parent terms: is a regulation of acrosome reaction; is a negative regulation of reproductive process
Regulates: negatively regulates acrosome reaction
Aspect: biological process
Evidence codes: IMP mutant phenotype

Genes annotated directly (1):
- Spink13 (serine peptidase inhibitor Kazal type 13): involved in, IMP PMID:23430248
